microRNA set: RUNX1 regulates expression of components of tight junctions
Species: Homo sapiens
Database: miEAA, miRPathDB Reactome mature

microRNAs (1):
hsa-miR-212-3p
